GLDN
Homo sapiens, miEAA, miRTarBase mature

microRNAs (16):
- hsa-miR-103b
- hsa-miR-1914-5p
- hsa-miR-218-5p
- hsa-miR-29a-3p
- hsa-miR-29b-3p
- hsa-miR-29c-3p
- hsa-miR-4720-3p
- hsa-miR-4804-3p
- hsa-miR-5008-3p
- hsa-miR-5682
- hsa-miR-636
- hsa-miR-6737-3p
- hsa-miR-6804-3p
- hsa-miR-6871-3p
- hsa-miR-7-5p
- hsa-miR-7157-3p
